Disease: Raynaud-Claes syndrome
Species: Xenopus tropicalis
Database: Alliance of Genome Resources disease annotations
Description: A syndromic X-linked intellectual disability characterized by borderline to severe intellectual disability, impaired language development, and variable additional features including; behavioral problems, psychiatric disorders, seizures, progressive ataxia, brain abnormalities, and facial dysmorphisms that has material basis in heterozygous or hemizygous mutation in the CLCN4 gene on chromosome Xp22.2.
Identifier: DOID:0112060
Synonyms: CLCN4-RELATED CONDITION; CLCN4-RELATED DISORDER; CLCN4-RELATED X-LINKED INTELLECTUAL DISABILITY SYNDROME; INTELLECTUAL DISABILITY, X-LINKED 49; mental retardation, X-linked 15; mental retardation, X-linked 49
Parent terms: is a syndromic X-linked intellectual disability; is a X-linked dominant disease
Evidence codes: IEA electronic annotation

Associated genes (1):
- clcn4 (chloride channel, voltage-sensitive 4): implicated via orthology, IEA based on CLCN4 (Hsa)
